Gene list: Regulation Of Postsynapse Organization (GO:0099175) BP
Species: Homo sapiens
Database: Enrichr library SynGO 2024
Set type: genes with a curated synaptic location or function
Resource: https://www.syngoportal.org/

Genes (54):
ABHD17A, ABHD17B, ABHD17C, ADAM10, AKT1, ARF4, ARHGAP22, ASAP1, BAIAP2, CDC42, CDKL5, CHMP2B, CHMP4A, DACT1, DGKB, DISC1, DVL1, EPHA7, GHRL, GHSR, GRID1, HNRNPK, HNRNPM, HSPA8, IL1RAPL1,
ITSN1, LRFN2, MARK2, MINK1, NCAN, NELL2, NF1, NRCAM, PAFAH1B1, PAK3, PLPPR4, PSEN1, PSEN2, PTPRF, RAPGEF4, RBMX, ROR2, RPS6KA5, SEMA3F, SHANK2, SHANK3, TANC1, TAOK2, TIAM1, TSC2,
VHL, WASL, WNT5A, WNT7A
